# import across plasma membrane

Organism: Canis lupus familiaris
Source: Gene Ontology annotations
Aspect: biological process
Evidence codes: IEA electronic annotation; ISS sequence or structural similarity

The directed movement of some substance from outside of a cell, across the plasma membrane and into the cytosol.

Genes annotated directly (1):
- TSPO2 (translocator protein 2): involved in, ISS (regulates transport of protoporphyrin; occurs in erythrocyte); IEA

Further genes annotated to more specific terms (134):
CACNA1S LOC489640 SLC1A1 SLC1A4 SLC39A12 KCNJ6 CACNA1G TRPV4 KCNJ14 CD36 HCN4 KCNJ13 SLC6A14 SLC39A10 PDZK1IP1 TRPV6 SLC3A2 CACNA1E SLC7A2 SLC39A14 HNF1A SLC12A8 SLC9A1 KCNJ15 SLC12A2
NALF1 SLC2A4 SLC12A5 TRPM1 SLC6A6 SLC38A4 SLC9C2 KCNJ2 CACNA1H SLC24A4 ATP4B SLC6A20 SCN5A HCN2 CACNA1F SLC6A5 KCNJ12 SLC9C1 SLC7A6 ATP1A1 SHOC2 KCNJ3 SLC7A5 KCNE2 SLC47A1
SLC12A1 SLC7A8 SLC2A3 SCNN1G SLC9A7 KCNJ1 SLC1A5 ATP4A SLC7A11 ATP1A2 KCNJ10 KCNH2 SLC6A19 KCNK9 SLC39A8 SLC6A7 SLC1A3 LRRC8E SLC24A2 A0A8I3N421 SLC22A2 SLC7A1 SLC1A6 KCNJ11 SLC6A1
CACNA1A TRPV1 LRRC8A KCNJ8 CACNA1D CACNA1C SLC9A4 CACNA1I TRPV5 SLC12A4 ATP1B3 SLC9A3 DHRS7C SLC9A5 ACE2 RAB4B SLC8A1 SLC12A6 SLC15A1 SLC2A2 SCNN1B SLC46A1 SLC39A6 SLC16A2 SLC12A3
SLC38A3 SLC39A5 SLC38A1 SLC6A9 SLC9A9 SLC2A1 SLC5A4 KCNQ1 ATP1B2 KCNJ16 SLC8A2 ATP1A3 SLC9A6 TRPV3 SLC46A2 NALF2 ATP1B1 SLC2A9 SLC39A1 SLC1A2 SLC8A3 SLC2A10 CACNA1B TRPV2 SLC12A7
SLC39A2 SLC15A2 ATP12A SLC39A4 ZDHHC7 KCNJ9 SLC39A3 SLC9A2 SCNN1A

Identifier: GO:0098739
Parent terms: is a transmembrane transport; is a import into cell
Child terms with annotated genes: long-chain fatty acid import across plasma membrane (1); amino acid import across plasma membrane (28); carbohydrate import across plasma membrane (13); inorganic ion import across plasma membrane (86); oligopeptide import across plasma membrane (2); cyclic-GMP-AMP transmembrane import across plasma membrane (4); folate import across plasma membrane (1)
